mucosal immune response (GO:0002385)
Mus musculus, miEAA, GO Annotations indirect mature

microRNAs (13):
mmu-miR-129-1-3p, mmu-miR-129-2-3p, mmu-miR-129-5p, mmu-miR-149-5p, mmu-miR-181a-5p, mmu-miR-1896, mmu-miR-3064-5p, mmu-miR-3085-3p, mmu-miR-329-3p, mmu-miR-362-3p, mmu-miR-362-5p, mmu-miR-466q, mmu-miR-758-3p
